# peptidoglycan immune receptor activity

Organism: Drosophila melanogaster
Source: Gene Ontology annotations
Aspect: molecular function
Evidence codes: IBA biological aspect of ancestor; IMP mutant phenotype; TAS traceable author statement

Combining with a peptidoglycan and transmitting the signal to initiate an innate immune response.

Genes annotated directly (2):
- PGRP-LC (Peptidoglycan recognition protein LC): enables, TAS PMID:12692550; IMP PMID:15142531; IBA
- PGRP-SA (Peptidoglycan recognition protein SA): enables, TAS PMID:15199956; IBA

Genes annotated directly: enables, IBA (9):
- PGRP-LE (Peptidoglycan recognition protein LE)
- PGRP-SD (Peptidoglycan recognition protein SD)
- PGRP-LB (Peptidoglycan recognition protein LB)
- PGRP-SC1a (Peptidoglycan recognition protein SC1a)
- PGRP-SB1 (Peptidoglycan recognition protein SB1)
- PGRP-LD (Peptidoglycan recognition protein LD)
- PGRP-SC2 (Peptidoglycan recognition protein SC2)
- PGRP-SB2 (Peptidoglycan recognition protein SB2)
- PGRP-SC1b (Peptidoglycan recognition protein SC1b)

Identifier: GO:0016019
Parent terms: is a pattern recognition receptor activity
